# retinitis pigmentosa 54

Organism: Xenopus tropicalis
Source: Alliance of Genome Resources disease annotations
Evidence codes: IEA electronic annotation

A retinitis pigmentosa that has material basis in mutation in the C2ORF71 gene on chromosome 2p23.

Associated genes (1):
- pcare (photoreceptor cilium actin regulator): implicated via orthology, IEA based on PCARE (Hsa), Pcare (Mmu)

Identifier: DOID:0110364
Synonyms: C2ORF71 & PCARE-RELATED DISORDERS; PCARE-RELATED DISORDERS; Rod-cone dysplasia 4; RP54
Parent terms: is a retinitis pigmentosa
